# fucosidosis

Organism: Danio rerio
Source: Alliance of Genome Resources disease annotations
Evidence codes: IEA electronic annotation

An autosomal recessive lysosomal storage disease caused by a deficiency of ALPHA-L-FUCOSIDASE activity resulting in an accumulation of fucose containing SPHINGOLIPIDS; GLYCOPROTEINS, and mucopolysaccharides (GLYCOSAMINOGLYCANS) in lysosomes. The infantile form (type I) features psychomotor deterioration, MUSCLE SPASTICITY, coarse facial features, growth retardation, skeletal abnormalities, visceromegaly, SEIZURES, recurrent infections, and MACROGLOSSIA, with death occurring in the first decade of life. Juvenile fucosidosis (type II) is the more common variant and features a slowly progressive decline in neurologic function and angiokeratoma corporis diffusum. Type II survival may be through the fourth decade of life. (From Menkes, Textbook of Child Neurology, 5th ed, p87; Am J Med Genet 1991 Jan;38(1):111-31)

Associated genes (2):
- fuca1.1 (alpha-L-fucosidase 1, tandem duplicate 1): implicated via orthology, IEA based on FUCA1 (Hsa), Fuca1 (Mmu)
- fuca1.2 (alpha-L-fucosidase 1, tandem duplicate 2): implicated via orthology, IEA based on FUCA1 (Hsa), Fuca1 (Mmu)

Identifier: DOID:14500
Synonyms: A-fucosidase deficiency; alpha-fucosidase deficiency; alpha Fucosidase Deficiency Disease; alpha-Fucosidase Deficiency Diseases; alpha-L-Fucosidase Deficiency; alpha L Fucosidase Deficiency Disease
Parent terms: is a carbohydrate metabolic disorder; is a Lysosomal Storage Diseases, Nervous System
